# cytochrome-b5 reductase activity, acting on NAD(P)H

Organism: Caenorhabditis elegans
Source: Gene Ontology annotations
Aspect: molecular function
Evidence codes: IBA biological aspect of ancestor

Catalysis of the reaction: 2 Fe(III)-[cytochrome b5] + NAD(P)H = 2 Fe(II)-[cytochrome b5] + NAD(P)+ + H+.

Genes annotated directly (3):
- Y52B11A.3 (Cytochrome-b5 reductase;cytochrome-b5 reductase): enables, IBA
- T05H4.4 (NADH-cytochrome b5 reductase): enables, IBA
- hpo-19 (NADH-cytochrome b5 reductase): enables, IBA

Identifier: GO:0004128
Parent terms: is a oxidoreductase activity, acting on NAD(P)H, heme protein as acceptor
Child terms with annotated genes: cytochrome-b5 reductase activity, acting on NADH (2)
